Disease: mesangial proliferative glomerulonephritis
Species: Rattus norvegicus
Database: Alliance of Genome Resources disease annotations
Description: Inflammation of the renal glomeruli characterized histologically by proliferation of MESANGIAL CELLS and increase in the MESANGIAL EXTRACELLULAR MATRIX.
Identifier: DOID:4783
Synonyms: mesangioproliferative glomerulonephritis
Parent terms: is a glomerulonephritis
Child terms with annotated genes: Chronic Mesangial Proliferative Glomerulonephritis (23)
Evidence codes: IEP expression pattern; IMP mutant phenotype

Associated genes (13):
- Cx3cl1 (C-X3-C motif chemokine ligand 1): marker, IEP PMID:12028445
- Cx3cr1 (C-X3-C motif chemokine receptor 1): marker, IEP PMID:12028445
- Fbn1 (fibrillin 1): marker, IEP PMID:25482639
- Fgfr1 (Fibroblast growth factor receptor 1): marker, IEP PMID:10592054
- Gadd45g (growth arrest and DNA-damage-inducible, gamma): marker, IEP PMID:16736195
- Itga8 (integrin subunit alpha 8): marker, IEP PMID:10504498; IEP PMID:25482639
- Itgam (integrin subunit alpha M): implicated, IMP PMID:10623679
- Nr4a1 (nuclear receptor subfamily 4, group A, member 1): marker, IEP PMID:16736195
- Pdgfd (platelet derived growth factor D): marker, IEP PMID:12937299 | implicated, IMP PMID:17308324
- Ptger2 (prostaglandin E receptor 2): implicated, IMP PMID:10959556
- Ptgs1 (prostaglandin-endoperoxide synthase 1): implicated, IMP PMID:10959556
- Rapgef1 (Rap guanine nucleotide exchange factor 1): marker, IEP PMID:20725139
- Vwf (von Willebrand factor): marker, IEP PMID:10450036

Further genes annotated to more specific terms (23):
- Prf1 (perforin 1)
- Sox18 (SRY-box transcription factor 18)
- Cfh (complement factor H)
- Ccn2 (cellular communication network factor 2)
- Sparc (secreted protein acidic and cysteine rich)
- Pfn1 (profilin 1)
- Dgke (diacylglycerol kinase epsilon)
- Il1b (interleukin 1 beta)
- Cfb (complement factor B)
- C3 (complement C3)
- Ep300 (EP300 lysine acetyltransferase)
- F5 (coagulation factor V)
- Ccl2 (C-C motif chemokine ligand 2)
- Fn1 (fibronectin 1)
- Ccr6 (C-C motif chemokine receptor 6)
- Edn1 (endothelin 1)
- Angpt2 (angiopoietin 2)
- Cdk2 (cyclin dependent kinase 2)
- Tslp (thymic stromal lymphopoietin)
- Tgfbr2 (transforming growth factor, beta receptor 2)
- Cxcr1 (C-X-C motif chemokine receptor 1)
- Cdkn1b (cyclin-dependent kinase inhibitor 1B)
- Myoc (myocilin)
